DMBX1 (diencephalon/mesencephalon homeobox 1)
Homo sapiens, ChEA3 tissue library, cervix

Content: genes co-expressed with the factor in samples of this tissue

Co-expressed genes (300):
TEKT3 RP11-756P10.3 TUBA5P NRL GLYATL2 LGALS14 HNRNPABP1 P2RX2 INSL3 TBXA2R KRT8P24 SLC39A5 NOXO1 SUCLG2P4 CH17-125A10.1 KRTAP5-4 CCDC60 KRT18P51 SNX18P14 ZIC4 RBMXP2 MYH4 MCHR2 RP1-140J1.4 FAM197Y2
CTD-2349B8.1 OR7E21P RP11-417N10.5 RAC1P4 AC068044.1 AC126365.1 MYH13 HNRNPA1P43 SPTSSB PPIAP13 RP11-805F19.4 UPK3B HAVCR1 ATP12A SNX18P12 EEF1A1P5 RP11-262D11.2 RGS11 EXD1 RASL10A KRT8P18 KNG1 UGT2A1 RP11-553P9.1 ABCC13
WFDC11 LRRC43 PRORY AC138517.6 CTC-429P9.4 AC004076.7 RP11-542C16.2 GOLGA2P9 ZFP2 DMGDH DSCAM NOTO PCP4 NRROS RPL12P42 GDF5-AS1 SUN3 GPR4 CCDC144NL LRRC37A5P BHMT BDKRB1 GFRA1 RAMP3 AIRIM
FANCD2OS KRT8P11 CYCSP35 TTLL10 C1orf50 SKA2P1 NBEAP1 LRRTM4 GFRAL POU5F1B HOXC5 PPP1R14BP2 RP11-457M11.6 RP11-153M7.3 ABHD14A LAMB4 MTCO3P12 PMCHL2 IQCN FAM180A LLNLF-173C4.1 EPHA10 COL28A1 PLEKHB1 GP2
GNRHR2 SERTAD3 TRUB2 CLCN3P1 RPS11P6 TFF1 PERM1 CLUL1 PLPPR3 AL354828.2 DNM1P46 RP11-302B13.1 TMC1 IL17RE PDE1B DBNDD1 AC098614.2 TLR7 LCN12 HERC2P5 NPM1P27 RELN TSPAN19 HERC2P8 SULT2B1
GNGT1 SLC30A8 IDI2 KANK3 BCAS3 RP11-74M13.4 CELP RP4-673D20.3 COL9A1 MOSPD3 AC145141.1 AC006486.9 FREM2 SNX29P2 NLGN4Y RP11-231P20.6 NPAP1P2 AC027612.3 NAP1L1P1 NSG1 HSPA1L SMIM22 ILDR1 SHANK2 BEST3
FSD1 TAF8 TMEM86A DCC TACO1 PTPN7 CTB-50L17.14 RP11-648O15.1 CHRNA3 SRP72P2 SHH LRMDA QPCTL AC092933.4 TBC1D10B RABEPK ALDH5A1 FTH1P2 POLN CLN8 POLR2J4 AC074019.2 PPM1F ZNF432 IFT22
DYNC2LI1 MRO CTC-559E9.6 TBC1D22A OTUD6A CRB3 RAB36 GREB1 MARCHF9 CXCR5 CTD-3214H19.4 SLC19A3 C10orf67 AC136289.1 RNF223 CALM2P2 OLA1P2 UGT1A1 HMGN2P3 KCNH6 PADI4 PCDHB16 LANCL2 AC000089.3 GDPD1
GUSBP5 PPM1D RPSAP46 CATSPER2 TRIM61 CPAMD8 RBM14-RBM4 GRAMD4P3 ZNF540 CRCP RPH3A WDR93 ZNF439 ZNF250 TARS3 RP3-499B10.3 CEP112 KCNMB2 ZNF726 ILKAP CACNG4 ZNF99 RP11-274B21.12 IDH2 SLC35E1
ZNF492 GPR27 UBE2SP2 BCAS1 VSIG1 BORCS5 SLC36A2 RP11-229P13.2 LYRM4 ZNF461 ARL5C RIMKLA TADA2B MAGEB10 PNLIPP1 C2 DTNA SV2B SEPTIN14 ZNF114 GTF2IRD2P1 ZNF875 GPR143 CRIPTO SNHG32
HOXB13 MECP2 CNKSR1 PANO1 CCDC24 OPA3 TBX2 RPL21P122 PLA2G4D HMGB1P39 XXBAC-BCX105G6.12 HDAC11 NEURL3 GRB14 AC104306.1 ZCWPW2 SULT2A1 FHIT CFAP299 KCNK3 UBAP1L CNTNAP2 BCAS4 PPP1R13B PCSK2
C17orf67 ZNF101 BMP4 MYL10 CYP2B6 SHFL TRIM69 HID1 PAM16 COX18 C4orf36 CTB-134H23.3 MYO18A GATA3 HTN1 ZIM3 FBXL18 C6orf141 ZNF83 ACSBG1 TMEM80 CCL16 ALOX12P2 RNF180 ZNF677
